generalized epilepsy with febrile seizures plus 7
Rattus norvegicus, Rat Genome Database disease ontology annotations

A generalized epilepsy with febrile seizures plus that has material basis in heterozygous mutation in SCN9A on chromosome 2q24.3.

Identifier: DOID:0111295
Synonyms: GEFS+7; GEFS+, type 7; GEFSP7; generalised epilepsy with febrile seizures plus 7; generalised epilepsy with febrile seizures plus type 7; generalized epilepsy with febrile seizures plus, type 7
Parent terms: is a generalized epilepsy with febrile seizures plus
Evidence codes: ISO sequence orthology

Genes annotated directly (1):
- Scn9a (sodium voltage-gated channel alpha subunit 9): ISO from ClinVar PMID:16199547
